polyamine biosynthetic process (GO:0006596)
Homo sapiens, miEAA, GO Annotations indirect mature

microRNAs (42):
- hsa-miR-4430
- hsa-miR-551b-5p
- hsa-miR-6846-5p
- hsa-miR-4488
- hsa-miR-1237-5p
- hsa-miR-1244
- hsa-miR-564
- hsa-miR-760
- hsa-miR-652-3p
- hsa-miR-6806-5p
- hsa-miR-1296-3p
- hsa-miR-6848-5p
- hsa-miR-186-5p
- hsa-miR-3714
- hsa-miR-100-5p
- hsa-miR-4447
- hsa-miR-1286
- hsa-miR-6808-5p
- hsa-miR-4472
- hsa-miR-8057
- hsa-miR-6822-3p
- hsa-miR-4727-3p
- hsa-miR-4697-5p
- hsa-miR-940
- hsa-miR-3677-5p
- hsa-miR-124-3p
- hsa-miR-6755-5p
- hsa-miR-4477a
- hsa-miR-615-3p
- hsa-miR-744-5p
- hsa-miR-455-3p
- hsa-miR-3689d
- hsa-miR-6851-5p
- hsa-miR-4460
- hsa-miR-6893-5p
- hsa-miR-5000-3p
- hsa-miR-3652
- hsa-miR-335-5p
- hsa-miR-107
- hsa-miR-4436a
- hsa-miR-370-5p
- hsa-miR-3135b
